Plasma cell - Kidney
Homo sapiens, Enrichr library HuBMAP ASCTplusB augmented 2022

Set type: marker genes of a cell type
Resource: https://hubmapconsortium.github.io/ccf-asct-reporter/

Genes (102):
- CD2 (CD2 molecule)
- GZMK (granzyme K)
- SULT1C5P (sulfotransferase family 1C member 5, pseudogene)
- SELP (selectin P)
- MZB1 (marginal zone B and B1 cell specific protein)
- FBXO15 (F-box protein 15)
- IGLC2 (immunoglobulin lambda constant 2)
- IRAG2 (inositol 1,4,5-triphosphate receptor associated 2)
- NAT8 (N-acetyltransferase 8 (putative))
- PATE4 (prostate and testis expressed 4)
- GBA3 (glucosylceramidase beta 3 (gene/pseudogene))
- GSTA2 (glutathione S-transferase alpha 2)
- RAMP3 (receptor activity modifying protein 3)
- IGKV3-11 (immunoglobulin kappa variable 3-11)
- FCER1A (Fc epsilon receptor Ia)
- MS4A7 (membrane spanning 4-domains A7)
- TRAPPC3L (trafficking protein particle complex subunit 3L)
- IGLV3-21 (immunoglobulin lambda variable 3-21)
- CCR2 (C-C motif chemokine receptor 2)
- F13A1 (coagulation factor XIII A chain)
- IGKV3-15 (immunoglobulin kappa variable 3-15)
- IGLV2-23 (immunoglobulin lambda variable 2-23)
- GZMA (granzyme A)
- IGLV2-8 (immunoglobulin lambda variable 2-8)
- GIMAP6 (GTPase, IMAP family member 6)
- ADH4 (alcohol dehydrogenase 4 (class II), pi polypeptide)
- ADORA3 (adenosine A3 receptor)
- IGHM (immunoglobulin heavy constant mu)
- CD53 (CD53 molecule)
- SLFN12L (schlafen family member 12 like)
- TPRXL (tetrapeptide repeat homeobox like (pseudogene))
- SLC22A12 (solute carrier family 22 member 12)
- HLA-DRA (major histocompatibility complex, class II, DR alpha)
- CYP46A1 (cytochrome P450 family 46 subfamily A member 1)
- RP11-484L7.2
- JCHAIN (joining chain of multimeric IgA and IgM)
- ABCA9 (ATP binding cassette subfamily A member 9)
- EPPIN (epididymal peptidase inhibitor)
- TYROBP (transmembrane immune signaling adaptor TYROBP)
- KYNU (kynureninase)
- SLC5A10 (solute carrier family 5 member 10)
- ZBP1 (Z-DNA binding protein 1)
- ARHGAP15 (Rho GTPase activating protein 15)
- FCRL5 (Fc receptor like 5)
- SLC28A1 (solute carrier family 28 member 1)
- IGHG1 (immunoglobulin heavy constant gamma 1 (G1m marker))
- FMO2 (flavin containing dimethylaniline monoxygenase 2)
- MX2 (MX dynamin like GTPase 2)
- ADAM32 (ADAM metallopeptidase domain 32)
- IGKV4-1 (immunoglobulin kappa variable 4-1)
- LILRB4 (leukocyte immunoglobulin like receptor B4)
- TMC2 (transmembrane channel like 2)
- POTEC (POTE ankyrin domain family member C)
- ERVW-1 (endogenous retrovirus group W member 1, envelope)
- FOLR2 (folate receptor beta)
- CCL19 (C-C motif chemokine ligand 19)
- TESPA1 (thymocyte expressed, positive selection associated 1)
- IGKV1-5 (immunoglobulin kappa variable 1-5)
- XAF1 (XIAP associated factor 1)
- DYNAP (dynactin associated protein)
- IGHG4 (immunoglobulin heavy constant gamma 4 (G4m marker))
- IGLV1-44 (immunoglobulin lambda variable 1-44)
- CMKLR1 (chemerin chemokine-like receptor 1)
- CCL21 (C-C motif chemokine ligand 21)
- C1QB (complement C1q B chain)
- IGHG3 (immunoglobulin heavy constant gamma 3 (G3m marker))
- IGLC1 (immunoglobulin lambda constant 1)
- TECRL (trans-2,3-enoyl-CoA reductase like)
- SLCO2B1 (solute carrier organic anion transporter family member 2B1)
- CD3E (CD3 epsilon subunit of T-cell receptor complex)
- GIMAP7 (GTPase, IMAP family member 7)
- C1QA (complement C1q A chain)
- IGKC (immunoglobulin kappa constant)
- AP002962.1
- IGLV2-14 (immunoglobulin lambda variable 2-14)
- CXCL9 (C-X-C motif chemokine ligand 9)
- LY86 (lymphocyte antigen 86)
- DELEC1 (deleted in esophageal cancer 1)
- FCRL1 (Fc receptor like 1)
- C1QC (complement C1q C chain)
- ACKR1 (atypical chemokine receptor 1 (Duffy blood group))
- FCGR3A (Fc gamma receptor IIIa)
- IGLL5 (immunoglobulin lambda like polypeptide 5)
- IGKV3-20 (immunoglobulin kappa variable 3-20)
- IGHA2 (immunoglobulin heavy constant alpha 2 (A2m marker))
- IGLC3 (immunoglobulin lambda constant 3 (Kern-Oz+ marker))
- FHL5 (four and a half LIM domains 5)
- ADH1B (alcohol dehydrogenase 1B (class I), beta polypeptide)
- VSIG4 (V-set and immunoglobulin domain containing 4)
- ASB4 (ankyrin repeat and SOCS box containing 4)
- IGLV1-40 (immunoglobulin lambda variable 1-40)
- KLRD1 (killer cell lectin like receptor D1)
- C7 (complement C7)
- IGLV6-57 (immunoglobulin lambda variable 6-57)
- MNDA (myeloid cell nuclear differentiation antigen)
- ITK (IL2 inducible T cell kinase)
- IGHG2 (immunoglobulin heavy constant gamma 2 (G2m marker))
- GIMAP5 (GTPase, IMAP family member 5)
- MS4A4A (membrane spanning 4-domains A4A)
- RP11-749H20.3
- SIGLEC8 (sialic acid binding Ig like lectin 8)
- IGHA1 (immunoglobulin heavy constant alpha 1)
